# NAM8

Organism: Saccharomyces cerevisiae
Source: YeastEnrichr library PPI Hubs BioGRID 2018
Set type: interaction partners of the named gene

Genes (69):
- EBS1 (Ebs1p)
- SMB1 (mRNA splicing protein SMB1)
- PBP1 (Pbp1p)
- TEF1 (translation elongation factor EF-1 alpha)
- PRP19 (E3 ubiquitin-protein ligase PRP19)
- PAT1 (deadenylation-dependent mRNA-decapping factor PAT1)
- SME1 (mRNA splicing protein SME1)
- RPS11A (40S ribosomal protein uS17 RPS11A)
- PRP40 (snoRNA-splicing protein PRP40)
- SRP1 (karyopherin alpha)
- SET2 (histone methyltransferase SET2)
- PUF3 (mRNA-binding protein PUF3)
- SNU71 (Snu71p)
- BRE5 (Bre5p)
- SNU56 (Snu56p)
- DED1 (DEAD-box ATP-dependent RNA helicase DED1)
- PAB1 (polyadenylate-binding protein)
- UBP3 (mRNA-binding ubiquitin-specific protease UBP3)
- CDC33 (translation initiation factor eIF4E)
- SNU114 (U5 snRNP GTPase SNU114)
- PRP11 (spliceosome assembly protein PRP11)
- SMX2 (mRNA splicing protein SMX2)
- CST6 (Cst6p)
- SMD2 (mRNA splicing protein SMD2)
- RSE1 (U2 snRNP complex subunit RSE1)
- ECM16 (ATP-dependent RNA helicase ECM16)
- NAM7 (ATP-dependent RNA helicase NAM7)
- TIF4632 (translation initiation factor eIF4G)
- YHC1 (Yhc1p)
- SMD3 (mRNA splicing protein SMD3)
- DHH1 (DExD/H-box ATP-dependent RNA helicase DHH1)
- LEA1 (U2 snRNP complex subunit LEA1)
- HSH155 (U2 snRNP complex subunit HSH155)
- PRP42 (mRNA splicing protein PRP42)
- XRN1 (chromatin-binding exonuclease XRN1)
- TIF4631 (translation initiation factor eIF4G)
- LUC7 (Luc7p)
- MUD2 (Mud2p)
- CRM1 (exportin CRM1)
- MPT5 (Mpt5p)
- CBF5 (pseudouridine synthase CBF5)
- PRP8 (U4/U6-U5 snRNP complex subunit PRP8)
- YEF3 (translation elongation factor EF-3)
- MUD1 (Mud1p)
- SNP1 (U1 snRNP complex subunit SNP1)
- SMD1 (mRNA splicing protein SMD1)
- IMD3 (IMP dehydrogenase IMD3)
- MSL5 (mRNA splicing protein MSL5)
- REC107 (Rec107p)
- NAF1 (RNA-binding snoRNP assembly protein)
- BRR2 (ATP-dependent RNA helicase BRR2)
- CCR4 (CCR4-NOT core exoribonuclease subunit CCR4)
- KAP95 (karyopherin beta)
- HSH49 (U2 snRNP complex subunit HSH49)
- SWI3 (Swi3p)
- STO1 (Sto1p)
- SMX3 (mRNA splicing protein SMX3)
- YRA1 (RNA-binding protein YRA1)
- PUF2 (Puf2p)
- SWT21 (Swt21p)
- PRP39 (Prp39p)
- NPL3 (mRNA-binding protein NPL3)
- LSM12 (Lsm12p)
- SNU66 (U4/U6-U5 snRNP complex subunit SNU66)
- NOP1 (rRNA methyltransferase NOP1)
- CBC2 (nuclear cap-binding protein subunit CBC2)
- MEI4 (Mei4p)
- SSB2 (Hsp70 family ATPase SSB2)
- ISW1 (chromatin-remodeling ATPase ISW1)
